Organism: Mus musculus
Source: CellMarker 2.0
Tissue: Lung
Condition: Lung Adenocarcinoma

Marker genes (2):
- Ptprc (protein tyrosine phosphatase receptor type C): reported as B220; experiment (PMID 34108686)
- Cd19 (CD19 antigen): experiment (PMID 34108686)

Cell type: B cell, Lung, Lung Adenocarcinoma
Cell Ontology: CL:0000236
Papers: Epigenomic State Transitions Characterize Tumor Progression in Mouse Lung Adenocarcinoma. Cell 2020 (PMID 33096019) | TIM-3 restrains anti-tumour immunity by regulating inflammasome activation. Nature 2021 (PMID 34108686)
